# GATA2 (GATA binding protein 2)

Organism: Homo sapiens
Source: ChEA3 tissue library, other lower GI
Content: genes co-expressed with the factor in samples of this tissue

Co-expressed genes (300):
NME4, SUFU, BSCL2, WFS1, TK1, PIAS3, MDK, CKAP4, TXN, SPATS2, CREB3L4, SPOUT1, TUBG1, APOBEC3C, UPF3A, SRRM1, PLOD1, PYCR1, ALPL, PHLDA3, EMX2, MYL6B, GNG11, BASP1, NPDC1,
SRP14, PSMG3, CDK16, WBP1, HMGN3, RPL37, MAN1B1, THOC6, RPS28, C21orf58, CREB3L1, POLR3H, COA8, IFT27, MZT2B, TEDC2, KCNG1, TP53, P4HA2, MSX1, NSDHL, FAM120B, HSPA2, TADA3, RNF8,
CIRBP, ITFG2, ID3, H2AZ1, ATP5MC2, POLR2J, BEX3, CETN2, H2AX, SLC75A1, XAB2, ZCRB1, NFIC, ANKRD35, RANBP1, PKMYT1, NSUN5P2, RUVBL2, CSNK2B, AAAS, PTOV1, ATRAID, PDAP1, GOLGA2, TMEM201,
MEA1, PTPA, ERGIC3, NSA2, COMMD4, STRA13, DEAF1, DYNLL1, HS6ST1, NDUFC2, PNKD, RPL12, PHYHD1, TAF6, MRPL24, NDUFS5, ISYNA1, CD99, NT5DC2, CPNE1, UQCC2, COX7C, XRCC1, C20orf96, CCDC170,
MRPS21, SNRPA, CUTA, BANF1, SAC3D1, CDC20, CFAP119, MZT2A, NMRAL1, QTGAL, TMA7, PSMC5, INO80B, HGH1, DDIT4, P3H1, OGFOD3, ENKD1, SDR39U1, MAGED1, RPL38, WDR77, LSM7, RPL6, ERP29,
TMEM256, CHTF18, TBCA, FAM234A, TRMT112, KDELR1, PARK7, MT-CO2, SNU13, THAP4, ATP5MF, H2AC20, RNASEH2A, TMEM80, CKB, FMC1, EMC4, TCF25, PFDN5, CHAF1A, PSMC3, UBE2S, ENTR1, CD81, CHID1,
RPS25, APRT, SPCS1, CHLSN, SEZ6L2, TMSB4XP4, VKORC1, SNRPB2, DUSP14, ACYP1, C19orf53, ATP5MG, BUD23, COPS6, SNRPC, PPIB, CDC37, NDUFS8, BCAT2, RAB36, UBE2C, EIF2S2, NME2, RHBDD3, PTRHD1,
DNAL4, HIRIP3, BTF3, TRIP6, OXLD1, NAA38, DYRK1B, RAC3, WHRN, SELENOH, PI4KB, RPL36, FNDC10, NAGK, TIMM8B, MRPL55, ATP5IF1, STMP1, NDUFA2, APBB3, ECM1, SIVA1, SNRPD3, AC016739.2, DARS1,
FARSB, SLC25A1, HMGB3, IMPDH1, HSBP1, NUDC, CYB5D2, MGMT, NME3, TIMM17B, BCL7C, SARS2, LAS1L, KRTCAP2, CNPY3, SPDEF, SNRPD2, TMA16, ST13, ATP5MC1, NPC2, PRKCSH, PPM1G, GTF2F1, DPM3,
SF3B6, GYS1, CACNB3, DLX5, BOLA2B, PHPT1, MRPL51, METRN, RPL27A, MEAF6, CTD-2192J16.22, ELOB, NDUFV3, MRFAP1, SSR4, SEM1, CSNK1E, CPNE2, NDUFA3, LAMTOR4, RPL34, BIRC5, HMGN5, AKT1S1, NDUFC2-KCTD14,
DENND6B, HMOX2, TOMM6, ATP8B3, HNRNPM, CD151, FAM229B, PIDD1, NENF, PRMT1, CKS2, NDUFB11, DDX41, POLR2L, SNRPF, CCDC74A, RPS14, LRMDA, RFC2, SCAMP4, MRPL57, GTF2H4, SLC2A4RG, BCKDK, SPC24,
PROCA1, NPRL3, PET100, RPS15, ENY2, TOMM7, ING4, HMG20B, RMND5B, EIF4EBP3, TMSB10, LMF1, SLC26A4, COPE, SSR2, IP6K2, ATP5F1D, RPS21, COX6B1, MRPL17, SNX17, RBM8A, RPL29, NUTF2, HMGXB4
